FSIP2
Homo sapiens, miEAA, miRTarBase mature

microRNAs (53):
hsa-miR-6516-5p, hsa-miR-4433b-5p, hsa-miR-651-3p, hsa-miR-502-5p, hsa-miR-6508-5p, hsa-miR-4646-3p, hsa-miR-3678-3p, hsa-miR-3166, hsa-miR-1185-5p, hsa-miR-5685, hsa-miR-586, hsa-miR-466, hsa-miR-208a-5p, hsa-miR-6859-5p, hsa-miR-6841-3p, hsa-miR-8067, hsa-miR-6818-3p, hsa-miR-4672, hsa-miR-548as-3p, hsa-miR-4643, hsa-miR-6809-3p, hsa-miR-7-2-3p, hsa-miR-8063, hsa-miR-583, hsa-miR-1915-5p,
hsa-miR-4694-5p, hsa-miR-4771, hsa-miR-3124-3p, hsa-miR-4641, hsa-miR-208b-5p, hsa-miR-4272, hsa-miR-1273h-3p, hsa-miR-4690-3p, hsa-miR-7702, hsa-miR-6771-3p, hsa-miR-6787-3p, hsa-miR-3125, hsa-miR-7158-5p, hsa-miR-6124, hsa-miR-8060, hsa-miR-7977, hsa-miR-4496, hsa-miR-3679-5p, hsa-miR-130b-5p, hsa-miR-3140-3p, hsa-miR-339-5p, hsa-miR-3941, hsa-miR-7-1-3p, hsa-miR-767-3p, hsa-miR-4275,
hsa-miR-4753-3p, hsa-miR-3916, hsa-miR-4789-3p
